Gene list: pulmonary artery hypoplasia
Species: Mus musculus (genes given as human orthologs)
Database: Harmonizome dataset MPO Gene-Phenotype Associations
Description: Underdevelopment of the pulmonary artery. (Human Phenotype Ontology, HP_0004971)
Link: http://www.informatics.jax.org/searches/Phat.cgi?id=MP:0010460
Set type: phenotype
Association: gene-phenotype associations from phenotyping studies of knockout mice
Measurement: association by various assays depending on phenotype

Genes (7):
- GJA5 (gap junction protein alpha 5)
- KIF7 (kinesin family member 7)
- TGFB2 (transforming growth factor beta 2)
- CPLANE1 (ciliogenesis and planar polarity effector complex subunit 1)
- DNAH5 (dynein axonemal heavy chain 5)
- EPAS1 (endothelial PAS domain protein 1)
- TBC1D32 (TBC1 domain family member 32)
